regulation of exocyst localization
Mus musculus, Gene Ontology annotations

Any process that modulates the localization of exocysts. An exocyst is a protein complex peripherally associated with the plasma membrane that determines where vesicles dock and fuse.

Identifier: GO:0060178
Synonyms: regulation of exocyst localisation
Parent terms: is a regulation of localization
Regulates: regulates exocyst localization
Aspect: biological process
Evidence codes: IMP mutant phenotype; ISO sequence orthology; ISS sequence or structural similarity

Genes annotated directly (3):
- Ralb (Ras like proto-oncogene B): involved in, ISS; ISO
- Ralgapa2 (Ral GTPase activating protein, alpha subunit 2 (catalytic)): acts upstream of or within, IMP PMID:21148297
- Ralgapb (Ral GTPase activating protein, beta subunit (non-catalytic)): acts upstream of or within, IMP PMID:21148297
